RALINEPAG
Homo sapiens, Probes & Drugs

Targets (6):
- PTGDR (prostaglandin D2 receptor): biochemical pActivity 5.58; cellular pActivity 6.07
- PTGIR (prostaglandin I2 receptor): agonist; biochemical pActivity 7.42; cellular pActivity 8.52; drug target
- PTGER2 (prostaglandin E receptor 2): cellular pActivity 6.21
- PTGER3 (prostaglandin E receptor 3): cellular pActivity 6.84
- PTGER4 (prostaglandin E receptor 4): cellular pActivity 6.17
- PTGER1 (prostaglandin E receptor 1): cellular pActivity 5.02
